oocyte dorsal/ventral axis specification (GO:0007310)
Drosophila melanogaster, FlyEnrichr library GO Biological Process 2018

Set type: genes annotated to a Gene Ontology biological process

Genes (32):
- bai (baiser)
- cic (capicua)
- CkIIalpha (casein kinase IIalpha)
- CkIIbeta (Casein kinase II beta subunit)
- cnc (cap-n-collar)
- cni (cornichon)
- CSN5 (COP9 signalosome subunit 5)
- dpp (decapentaplegic)
- ea (easter)
- Egfr (Epidermal growth factor receptor)
- enc (encore)
- Fmr1 (Fragile X messenger ribonucleoprotein 1)
- gd (gastrulation-defective)
- glo (glorund)
- grk (gurken)
- Khc (Kinesin heavy chain)
- krimp (krimper)
- loco (locomotion defects)
- milt (milton)
- ndl (nudel)
- orb (oo18 RNA-binding protein)
- sel (seele)
- sktl (skittles)
- sll (slalom)
- snk (snake)
- sog (short gastrulation)
- spz (spatzle)
- Syp (Syncrip)
- tld (tolloid)
- tsu (tsunagi)
- wbl (windbeutel)
- wek (weckle)
